Organism: Homo sapiens
Source: GeneSigDB
Tissue: Ovarian
Study organism: Human
Platform: Custom Oligo Array
Source paper: PMID 16996261, Table31

Genes (36):
- ALPL (alkaline phosphatase, biomineralization associated)
- BCL2L11 (BCL2 like 11)
- CALR (calreticulin)
- CAPG (capping actin protein, gelsolin like)
- CENPF (centromere protein F)
- CST3 (cystatin C)
- DNAJB11 (DnaJ heat shock protein family (Hsp40) member B11)
- FADS2 (fatty acid desaturase 2)
- FMNL3 (formin like 3)
- GCDH (glutaryl-CoA dehydrogenase)
- H2AC14 (H2A clustered histone 14)
- H2AC17 (H2A clustered histone 17)
- H2BC14 (H2B clustered histone 14)
- ILRUN (inflammation and lipid regulator with UBA-like and NBR1-like domains)
- JUND (JunD proto-oncogene, AP-1 transcription factor subunit)
- KLHDC3 (kelch domain containing 3)
- KLHL24 (kelch like family member 24)
- MAFB (MAF bZIP transcription factor B)
- MFAP2 (microfibril associated protein 2)
- NDUFB9 (NADH:ubiquinone oxidoreductase subunit B9)
- PEPD (peptidase D)
- PLD3 (phospholipase D family member 3)
- PRAME (PRAME nuclear receptor transcriptional regulator)
- PSMA7 (proteasome 20S subunit alpha 7)
- PSMC4 (proteasome 26S subunit, ATPase 4)
- RALA (RAS like proto-oncogene A)
- SATB2 (SATB homeobox 2)
- SCYL2 (SCY1 like pseudokinase 2)
- SERPING1 (serpin family G member 1)
- SLC2A4RG (SLC2A4 regulator)
- SNRPB (small nuclear ribonucleoprotein polypeptides B and B1)
- SPINT2 (serine peptidase inhibitor, Kunitz type 2)
- TCF3 (transcription factor 3)
- TP53I11 (tumor protein p53 inducible protein 11)
- TROAP (trophinin associated protein)
- UBL5 (ubiquitin like 5)

Signature: Ovarian_Partheen06_45genes
Table 3. Genes expressed less in tumours from patients in the sub-group of survivors compared with the remaining tumours  with at least two-fold change and adjusted P-value <0.05  and in tumours from all survivors compared with tumours from deceased patients with adjusted P-value <0.2
